# Symphalangism brachydactyly

Organism: Homo sapiens
Source: Enrichr library Rare Diseases AutoRIF Gene Lists
Set type: genes associated with a disease
Resource: https://amp.pharm.mssm.edu/geneshot/

Genes (53):
- F5 (coagulation factor V)
- BMP2 (bone morphogenetic protein 2)
- PRPS1L1 (phosphoribosyl pyrophosphate synthetase 1 like 1)
- MAL (mal, T cell differentiation protein (MAL blood group))
- MBOAT1 (membrane bound glycerophospholipid O-acyltransferase 1)
- TNNT3 (troponin T3, fast skeletal type)
- CDKN1A (cyclin dependent kinase inhibitor 1A)
- FRAS1 (Fraser extracellular matrix complex subunit 1)
- KY (kyphoscoliosis peptidase)
- MSX2 (msh homeobox 2)
- MAPKAPK3 (MAPK activated protein kinase 3)
- INO80 (INO80 complex ATPase subunit)
- ROR2 (ROR family WNT receptor 2)
- EVX2 (even-skipped homeobox 2)
- SFRP2 (secreted frizzled related protein 2)
- WNT9A (Wnt family member 9A)
- CACNA2D2 (calcium voltage-gated channel auxiliary subunit alpha2delta 2)
- VIP (vasoactive intestinal peptide)
- FES (FES proto-oncogene, tyrosine kinase)
- CISH (cytokine inducible SH2 containing protein)
- POLI (DNA polymerase iota)
- OFD1 (OFD1 centriole and centriolar satellite protein)
- SREBF1 (sterol regulatory element binding transcription factor 1)
- SNX13 (sorting nexin 13)
- DLX2 (distal-less homeobox 2)
- ALX4 (ALX homeobox 4)
- IHH (Indian hedgehog signaling molecule)
- WNT1 (Wnt family member 1)
- FGFR3 (fibroblast growth factor receptor 3)
- BMPR1B (bone morphogenetic protein receptor type 1B)
- YY1AP1 (YY1 associated protein 1)
- CHST11 (carbohydrate sulfotransferase 11)
- FGF9 (fibroblast growth factor 9)
- BMPR1A (bone morphogenetic protein receptor type 1A)
- SALL1 (spalt like transcription factor 1)
- YY1 (YY1 transcription factor)
- EPHA7 (EPH receptor A7)
- EVC (EvC ciliary complex subunit 1)
- INS (insulin)
- RAB23 (RAB23, member RAS oncogene family)
- FBN1 (fibrillin 1)
- WNT4 (Wnt family member 4)
- DOCK3 (dedicator of cytokinesis 3)
- TWIST1 (twist family bHLH transcription factor 1)
- GDF5 (growth differentiation factor 5)
- FGFR1 (fibroblast growth factor receptor 1)
- CHSY1 (chondroitin sulfate synthase 1)
- DLX1 (distal-less homeobox 1)
- COIL (coilin)
- NOG (noggin)
- FGFR2 (fibroblast growth factor receptor 2)
- HOXD13 (homeobox D13)
- FERD3L (Fer3 like bHLH transcription factor)
